Organism: Homo sapiens
Source: HGNC gene groups

Members (4):
FTHL17, FTMT, FTL, FTH1

Gene group: Ferritin chains
Ferritin is a universal intracellular protein that stores iron and releases it in a controlled fashion. The protein is produced by almost all living organisms, including algae, bacteria, higher plants, and animals. In humans, it acts as a buffer against iron deficiency and iron overload. Ferritin is found in most tissues as a cytosolic protein, but small amounts are secreted into the serum where it functions as an iron carrier. Plasma ferritin is also an indirect marker of the total amount of iron stored in the body, hence serum ferritin is used as a diagnostic test for iron-deficiency anemia.   Ferritin is a globular protein complex consisting of 24 protein subunits forming a nanocage with multiple metal–protein interactions. It is the primary intracellular iron-storage protein in both prokaryotes and eukaryotes, keeping iron in a soluble and non-toxic form. Ferritin that is not combined with iron is called apoferritin. References: PMID:25749565.
Identifier: HGNC group 1455
